Organism: Candidozyma auris
Source: Gene Ontology annotations
Aspect: biological process
Evidence codes: IEA electronic annotation

Genes annotated directly (1):
- CJI97_005010: acts upstream of or within, IEA

GO term: peroxisome inheritance
The acquisition of peroxisomes by daughter cells from the mother cell after replication. In Saccharomyces cerevisiae, the number of peroxisomes cells is fairly constant; a subset of the organelles are targeted and segregated to the bud in a highly ordered, vectorial process. Efficient segregation of peroxisomes from mother to bud is dependent on the actin cytoskeleton, and active movement of peroxisomes along actin filaments is driven by the class V myosin motor protein, Myo2p.
Identifier: GO:0045033
Parent terms: is a peroxisome organization; is a organelle inheritance
